Organism: Homo sapiens
Source: Alliance of Genome Resources disease annotations
Evidence codes: IAGP association of genotype and phenotype

Associated genes (1):
- CARS2 (cysteinyl-tRNA synthetase 2, mitochondrial): implicated, IAGP

Disease: combined oxidative phosphorylation deficiency 27
A combined oxidative phosphorylation deficiency that has material basis in homozygous or compound heterozygous mutation in the CARS2 gene on chromosome 13q34.
Identifier: DOID:0111489
Synonyms: CARS2-RELATED CONDITION; combined oxidative phosphorylation defect type 27; COXPD27
Parent terms: is a autosomal recessive disease; is a combined oxidative phosphorylation deficiency
